# ZBTB20 (zinc finger and BTB domain containing 20)

Organism: Homo sapiens
Source: TransmiR v3, ChIP-seq

Level 1: binding at a predicted promoter (217):
hsa-let-7f-2, hsa-mir-1-1, hsa-mir-10394, hsa-mir-10397, hsa-mir-10399, hsa-mir-10400, hsa-mir-107, hsa-mir-12115, hsa-mir-12121, hsa-mir-12122, hsa-mir-12127, hsa-mir-12128, hsa-mir-12130, hsa-mir-12136, hsa-mir-1225, hsa-mir-1226, hsa-mir-1229, hsa-mir-1231, hsa-mir-1234, hsa-mir-1249, hsa-mir-1250, hsa-mir-1255a, hsa-mir-1273h, hsa-mir-1288, hsa-mir-1289-1,
hsa-mir-1289-2, hsa-mir-1296, hsa-mir-1302-10, hsa-mir-1302-2, hsa-mir-1302-3, hsa-mir-133a-2, hsa-mir-1343, hsa-mir-138-1, hsa-mir-141, hsa-mir-146b, hsa-mir-150, hsa-mir-151a, hsa-mir-1538, hsa-mir-181c, hsa-mir-181d, hsa-mir-1909, hsa-mir-191, hsa-mir-1913, hsa-mir-1914, hsa-mir-1915, hsa-mir-200c, hsa-mir-219a-1, hsa-mir-2276, hsa-mir-2355, hsa-mir-26a-1,
hsa-mir-26a-2, hsa-mir-2861, hsa-mir-3085, hsa-mir-3128, hsa-mir-3134, hsa-mir-3138, hsa-mir-3139, hsa-mir-3150a, hsa-mir-3162, hsa-mir-3180-1, hsa-mir-3180-3, hsa-mir-3180-4, hsa-mir-3180-5, hsa-mir-3183, hsa-mir-3185, hsa-mir-3190, hsa-mir-3194, hsa-mir-3198-2, hsa-mir-3202-1, hsa-mir-338, hsa-mir-339, hsa-mir-33a, hsa-mir-3609, hsa-mir-3649, hsa-mir-3658,
hsa-mir-3678, hsa-mir-3680-2, hsa-mir-378a, hsa-mir-378d-2, hsa-mir-3913-1, hsa-mir-3913-2, hsa-mir-3919, hsa-mir-3922, hsa-mir-3941, hsa-mir-3942, hsa-mir-3960, hsa-mir-3973, hsa-mir-3975, hsa-mir-425, hsa-mir-4281, hsa-mir-4296, hsa-mir-4304, hsa-mir-4308, hsa-mir-4320, hsa-mir-4326, hsa-mir-4428, hsa-mir-4458, hsa-mir-4464, hsa-mir-4477a, hsa-mir-4491,
hsa-mir-4501, hsa-mir-4503, hsa-mir-4513, hsa-mir-4514, hsa-mir-4515, hsa-mir-4516, hsa-mir-4519, hsa-mir-4522, hsa-mir-4530, hsa-mir-4632, hsa-mir-4638, hsa-mir-4644, hsa-mir-4669, hsa-mir-4674, hsa-mir-4680, hsa-mir-4683, hsa-mir-4697, hsa-mir-4706, hsa-mir-4716, hsa-mir-4724, hsa-mir-4726, hsa-mir-4728, hsa-mir-4734, hsa-mir-4740, hsa-mir-4743,
hsa-mir-4746, hsa-mir-4750, hsa-mir-4753, hsa-mir-4754, hsa-mir-4775, hsa-mir-4793, hsa-mir-4794, hsa-mir-4799, hsa-mir-4802, hsa-mir-483, hsa-mir-486-1, hsa-mir-5008, hsa-mir-5087, hsa-mir-5186, hsa-mir-5191, hsa-mir-5192, hsa-mir-548aq, hsa-mir-548b, hsa-mir-548c, hsa-mir-548f-3, hsa-mir-550a-3, hsa-mir-5572, hsa-mir-563, hsa-mir-564, hsa-mir-569,
hsa-mir-5690, hsa-mir-5693, hsa-mir-5696, hsa-mir-5787, hsa-mir-582, hsa-mir-597, hsa-mir-6073, hsa-mir-6077, hsa-mir-6131, hsa-mir-615, hsa-mir-616, hsa-mir-617, hsa-mir-618, hsa-mir-630, hsa-mir-634, hsa-mir-635, hsa-mir-636, hsa-mir-640, hsa-mir-647, hsa-mir-648, hsa-mir-6505, hsa-mir-6511a-1, hsa-mir-6511b-1, hsa-mir-6516, hsa-mir-6529,
hsa-mir-657, hsa-mir-661, hsa-mir-671, hsa-mir-6717, hsa-mir-6720, hsa-mir-6730, hsa-mir-6736, hsa-mir-6740, hsa-mir-6745, hsa-mir-6747, hsa-mir-6757, hsa-mir-6760, hsa-mir-6769a, hsa-mir-6770-1, hsa-mir-6770-3, hsa-mir-6773, hsa-mir-6790, hsa-mir-6798, hsa-mir-6810, hsa-mir-6814, hsa-mir-6829, hsa-mir-6857, hsa-mir-6859-2, hsa-mir-6876, hsa-mir-6880,
hsa-mir-6881, hsa-mir-6885, hsa-mir-6886, hsa-mir-7109, hsa-mir-7161, hsa-mir-718, hsa-mir-760, hsa-mir-7846, hsa-mir-7855, hsa-mir-8066, hsa-mir-8075, hsa-mir-8089, hsa-mir-9-2, hsa-mir-98, hsa-mir-9851, hsa-mir-9899, hsa-mir-9903

Level 2: binding at a promoter supported by high-throughput data (223):
hsa-let-7e, hsa-let-7g, hsa-let-7i, hsa-mir-101-2, hsa-mir-1182, hsa-mir-1200, hsa-mir-1233-1, hsa-mir-1233-2, hsa-mir-1236, hsa-mir-1243, hsa-mir-1254-1, hsa-mir-1255b-2, hsa-mir-125a, hsa-mir-1266, hsa-mir-1268b, hsa-mir-1271, hsa-mir-1273d, hsa-mir-1278, hsa-mir-1281, hsa-mir-1290, hsa-mir-1292, hsa-mir-1294, hsa-mir-1304, hsa-mir-130b, hsa-mir-1537,
hsa-mir-1539, hsa-mir-182, hsa-mir-183, hsa-mir-187, hsa-mir-196a-1, hsa-mir-198, hsa-mir-2110, hsa-mir-2116, hsa-mir-2277, hsa-mir-2909, hsa-mir-301b, hsa-mir-30c-1, hsa-mir-30e, hsa-mir-31, hsa-mir-3125, hsa-mir-3135a, hsa-mir-3136, hsa-mir-3140, hsa-mir-3155a, hsa-mir-3157, hsa-mir-3165, hsa-mir-3176, hsa-mir-3177, hsa-mir-3192, hsa-mir-320a,
hsa-mir-320b-2, hsa-mir-3605, hsa-mir-3614, hsa-mir-3666, hsa-mir-3677, hsa-mir-3692, hsa-mir-3909, hsa-mir-3917, hsa-mir-3929, hsa-mir-3936, hsa-mir-3938, hsa-mir-3943, hsa-mir-424, hsa-mir-4251, hsa-mir-4254, hsa-mir-4257, hsa-mir-4258, hsa-mir-4292, hsa-mir-4295, hsa-mir-4297, hsa-mir-4315-1, hsa-mir-4315-2, hsa-mir-4422, hsa-mir-4427, hsa-mir-4434,
hsa-mir-4453, hsa-mir-4498, hsa-mir-4500, hsa-mir-450a-1, hsa-mir-450a-2, hsa-mir-450b, hsa-mir-4511, hsa-mir-4523, hsa-mir-4633, hsa-mir-4634, hsa-mir-4641, hsa-mir-4646, hsa-mir-4651, hsa-mir-4658, hsa-mir-4659a, hsa-mir-4663, hsa-mir-4665, hsa-mir-4666a, hsa-mir-4668, hsa-mir-4673, hsa-mir-4677, hsa-mir-4687, hsa-mir-4695, hsa-mir-4699, hsa-mir-4707,
hsa-mir-4730, hsa-mir-4738, hsa-mir-4742, hsa-mir-4744, hsa-mir-4749, hsa-mir-4761, hsa-mir-4766, hsa-mir-4781, hsa-mir-4782, hsa-mir-4795, hsa-mir-4797, hsa-mir-4804, hsa-mir-488, hsa-mir-499a, hsa-mir-5001, hsa-mir-5003, hsa-mir-5006, hsa-mir-5009, hsa-mir-503, hsa-mir-5094, hsa-mir-542, hsa-mir-548aa-2, hsa-mir-548ac, hsa-mir-548al, hsa-mir-548am,
hsa-mir-548bb, hsa-mir-548h-3, hsa-mir-548l, hsa-mir-548t, hsa-mir-548u, hsa-mir-550a-2, hsa-mir-551b, hsa-mir-553, hsa-mir-555, hsa-mir-5581, hsa-mir-5584, hsa-mir-5586, hsa-mir-5587, hsa-mir-559, hsa-mir-5687, hsa-mir-5697, hsa-mir-5706, hsa-mir-577, hsa-mir-578, hsa-mir-579, hsa-mir-580, hsa-mir-586, hsa-mir-589, hsa-mir-591, hsa-mir-592,
hsa-mir-6070, hsa-mir-6075, hsa-mir-6079, hsa-mir-609, hsa-mir-6125, hsa-mir-613, hsa-mir-614, hsa-mir-623, hsa-mir-628, hsa-mir-629, hsa-mir-632, hsa-mir-644a, hsa-mir-6501, hsa-mir-6508, hsa-mir-6719, hsa-mir-6728, hsa-mir-6731, hsa-mir-6734, hsa-mir-6737, hsa-mir-6738, hsa-mir-6741, hsa-mir-676, hsa-mir-6768, hsa-mir-6778, hsa-mir-6779,
hsa-mir-6780b, hsa-mir-6782, hsa-mir-6784, hsa-mir-6785, hsa-mir-6797, hsa-mir-6801, hsa-mir-6802, hsa-mir-6803, hsa-mir-6804, hsa-mir-6806, hsa-mir-6812, hsa-mir-6818, hsa-mir-6819, hsa-mir-6824, hsa-mir-6840, hsa-mir-6843, hsa-mir-6849, hsa-mir-6852, hsa-mir-6853, hsa-mir-6854, hsa-mir-6856, hsa-mir-6859-1, hsa-mir-6859-3, hsa-mir-6861, hsa-mir-6864,
hsa-mir-6865, hsa-mir-6866, hsa-mir-6879, hsa-mir-6883, hsa-mir-6889, hsa-mir-7106, hsa-mir-7110, hsa-mir-7156, hsa-mir-762, hsa-mir-7703, hsa-mir-7851, hsa-mir-8055, hsa-mir-8082, hsa-mir-8086, hsa-mir-877, hsa-mir-9-3, hsa-mir-922, hsa-mir-92b, hsa-mir-939, hsa-mir-940, hsa-mir-943, hsa-mir-96, hsa-mir-99b
